growth hormone receptor binding
Canis lupus familiaris, Gene Ontology annotations

Binding to a growth hormone receptor.

Identifier: GO:0005131
Parent terms: is a cytokine receptor binding; is a hormone receptor binding
Aspect: molecular function
Evidence codes: IBA biological aspect of ancestor; IEA electronic annotation

Genes annotated directly (5):
- GH1 (growth hormone 1): enables, IEA; IBA
- JAK1 (Janus kinase 1): enables, IBA; IEA
- JAK2 (Janus kinase 2): enables, IBA; IEA
- JAK3 (Janus kinase 3): enables, IBA; IEA
- TYK2 (tyrosine kinase 2): enables, IEA
